# tRNA modification (GO:0006400)

Organism: Caenorhabditis elegans
Source: WormEnrichr library GO Biological Process AutoRIF
Set type: genes linked to the term through PubMed papers that mention both

Genes (13):
eftu-2 mrpl-36 mttu-1 mtcu-1 tpst-2 metl-5 elpc-1 elpc-3 moc-3 trm-1 mtcu-2 tpst-1 egl-17
